Gene set: Invasive Carcinoma Of Breast
Species: Homo sapiens
Database: Harmonizome dataset DisGeNET Gene-Disease Associations
Link: https://www.disgenet.org/browser/0/1/0/C0853879
Set type: disease
Association: gene-disease associations curated from genetic association studies
Measurement: genetic association by data aggregation from genome-wide association and other genetic association studies

Genes (449):
FST, TMED7, PAX6, ARID3B, LNPEP, PTPN12, EPHA2, PC, CDH1, HSD17B7, VRK1, STAT3, PALB2, ERBB2, TRIM27, LEP, SPAM1, POLD1, SMR3B, BAP1, NHERF1, NCOR1, REL, TNFSF10, ELANE,
EPCAM, OLFM4, AKT1, CTSD, FAS, CHI3L2, RUVBL1, GNL3, S1PR2, INTS2, TMPRSS2, RET, CIB1, CBX2, BRMS1, BRCA1, CD44, SERPINB6, FOXO3, THRB, SMARCAD1, PTP4A3, CD163, FAT1, SEPTIN6,
LDHB, FHIT, MAP2K4, PRIMPOL, HIF1A, KDR, FOXQ1, SNCG, TRIM29, LUM, DAP, IL17A, HSPB3, PIK3CB, PSMD9, RPS6KB1, G0S2, ATP2B4, BCL6, SLCO1B1, S100A4, TBC1D9, AGO2, THRSP, RASSF1,
KLK6, SH3BP4, LCN2, PLD2, POSTN, COPS5, HSPA8, GPI, NLRP1, PIK3CG, AKR1B1, VIM, FBXW7, FN1, PLCB2, TGFBR1, IGF2R, TLE1, PLOD2, KEAP1, SFRP1, CCN2, PTK2, RARB, TGFB1,
XRCC1, VEGFA, WNT5A, CEMIP, IGF2, DACH1, SIM2, MMP1, ALK, YAP1, TOP2A, RPS6, PLG, ARHGAP18, TYMP, TRPM7, PXN, ERCC4, AKT2, PTTG1, ERG, CLDN7, GRB7, F2RL2, WWOX,
SETD2, CD74, TGFA, KLRC1, ARHGEF11, F2R, FPR2, ZNF469, MRPL28, CTNNB1, THBS1, FSHR, GPAA1, SLN, HDAC1, RECK, HBP1, BSG, SLC2A1, ABCB1, RAP1GAP, SNAI1, IRF5, MCM2, IL13RA1,
DCTN6, CD47, PLA2G15, HAS2, ZIC1, TBPL1, NME1, MARCHF3, MDM2, CYP2D6, RNF126, CERS6, CCN1, RXRG, ATP2B2, GSN, ARF6, GNAS, FGFR1, PLAU, FDXR, TLR4, SCO2, NOP14, AREG,
CAP1, KRT19, CDKN1A, BAG1, KMT2D, LPAR1, TNC, BCS1L, SELE, FLT1, CDKN2B, FOLH1, NXT1, BCL11A, APOBEC3B, HERC3, SLC12A9, MEST, GGH, UVRAG, MYC, FOXP3, S100A7, XK, FSTL3,
ALOX5, TIMP1, ARID1A, BRCA2, ITGB3, NOS3, IGF1R, CHEK1, BUB1B, EPS8, SORBS1, ERBB3, PRPF38B, AR, IGF1, TNFRSF8, ITFG1, SETD1A, VDR, GSTT1, HPSE, ERCC2, RAPH1, ACTB, MUC4,
MT-CO2, MET, PUM1, ESR1, TNFRSF11A, CDKN2C, ANKRD30A, PON1, ASAP1, SPDEF, IFI27, SERPINE1, PRKCZ, THBS2, ADM, PDGFC, SDC1, PIK3CD, FGFR2, PTGS2, TBX3, MAP1LC3B, PTEN, KITLG, DGCR8,
PKD1, TMED7-TICAM2, ACE, FERMT2, FANCF, FEV, FKBP1A, MAP3K21, TWIST1, CST6, GMNN, PROM1, CLDN1, EPO, ACCS, AKR1A1, LMNA, CA9, TRIM62, RBM3, EPHB6, LGR5, CYP19A1, CDK6, HSPB1,
TFPI2, TSC2, KLF4, HDAC6, P2RX5, MDM4, KLF6, CYP1A1, CDKN2A, BCL2, RBM15B, FZD1, DHCR24, EZH2, AZIN2, RUNX2, ERBB4, ZNRD2, CRP, PPM1D, BBC3, LEPR, MSH3, ADGRE2, SPHK1,
MAPK14, CHST11, IL10, TOMM34, HPGDS, COL18A1, CTSA, PGR, MYCBPAP, COMT, MB, IRF1, HRG, BST2, TP53, SLIT2, CCND1, KRT14, MAGEA3, ARFGEF1, EPOR, ALDH1A1, PAPPA, IL6, CXCL12,
FABP7, ABCC1, SOX2, CD1A, MTOR, TSC1, CYP1B1, PELP1, LOX, FANCD2, XPO1, CNTN3, GSTP1, MTDH, CCL1, AFAP1L2, PRKD3, KANK1, ZFP36, FGFBP1, CTCF, SIPA1, MMP14, GPER1, PBRM1,
CD274, UBQLN1, TP63, ESR2, CXCR4, BRD4, SEPTIN7, BHLHE22, POTEF, DPYD, TYMS, NRF1, ETS1, ECT2, TYRP1, HGF, ALB, IDH2, CDK1, MUC1, INSR, ETV6, APP, F11R, QSOX1,
MAP3K11, MRC1, CLDN3, CD68, USP19, CSTA, PI3, CCL22, CD24, SEPTIN2, PRKD1, ELP3, RAC1, TGFBR2, PIK3CA, GNRH1, MTUS1, GATA3, PIP, FGF3, TICAM2, GNRHR, OSM, BECN1, AGTR1,
CDKN1B, DNM1L, ILRUN, CCNA2, TM4SF1, IGFBP3, KIT, FOXA1, MMP9, KDM6B, PYGM, SOX11, SNX27, NUSAP1, AGTR2, MAP2K5, PTPN14, TFRC, DLGAP5, WBP2NL, EGLN1, GADL1, RPE65, IL13RA2, SUB1,
HACD1, EIF4EBP1, NCSTN, EGFR, ABCC11, GREB1, AVP, FASN, ATP2B1, CDKN2D, HSPB2, EPHB4, CKAP4, ACSS2, CTSS, NR5A2, RPS6KA5, CXCL8, PARD3, TNFRSF11B, CDH5, CD9, NDUFS3, BLID
